# diarrhea

Organism: Mus musculus
Source: Mouse Genome Informatics, Mammalian Phenotype annotations of single-gene genotypes

abnormally frequent discharge of semi-solid or fluid fecal matter from the bowel

Genes whose perturbation gives this phenotype (45):
- Rab8a (RAB8A, member RAS oncogene family): Rab8a<tm1.2Aha>/Rab8a<tm1.2Aha> PMID:17597763; Rab8a<tm1Aha>/Rab8a<tm1Aha> PMID:17597763
- Mir139 (microRNA 139): Mir139<em1Jwli>/Mir139<em1Jwli> PMID:26859226
- Foxp3 (forkhead box P3): Foxp3<sf>/Y PMID:2320565
- Gucy2c (guanylate cyclase 2c): Gucy2c<tm1Gar>/Gucy2c<tm1Gar> PMID:9294128
- Nkx2-3 (NK2 homeobox 3): Nkx2-3<tm1Rph>/Nkx2-3<tm1Rph> PMID:10926756
- Il2ra (interleukin 2 receptor, alpha chain): Il2ra<tm1Dw>/Il2ra<tm1Dw> PMID:7584142
- Cacnb4 (calcium channel, voltage-dependent, beta 4 subunit): Cacnb4<lh>/Cacnb4<lh> PMID:5037658
- Myo5b (myosin VB): Myo5b<tm1a(KOMP)Wtsi>/Myo5b<tm1a(KOMP)Wtsi> PMID:26201991
- Trpv5 (transient receptor potential cation channel, subfamily V, member 5): Trpv5<m1Btlr>/Trpv5<m1Btlr>
- Itpkb (inositol 1,4,5-trisphosphate 3-kinase B): Itpkb<tm1Ssch>/Itpkb<tm1Ssch> PMID:14517551
- Mmp7 (matrix metallopeptidase 7): Mmp7<tm1Lmm>/Mmp7<tm1Lmm> PMID:17617617
- Elf3 (E74-like factor 3): Elf3<tm1Pjh>/Elf3<tm1Pjh> PMID:11984530
- Gbp2b (guanylate binding protein 2b): Gbp2b<tm1Tigm>/Gbp2b<tm1Tigm> PMID:21551061
- Lif (leukemia inhibitory factor): Lif<tm1Stw>/Lif<tm1Stw> PMID:15702085
- B3gnt6 (UDP-GlcNAc:betaGal beta-1,3-N-acetylglucosaminyltransferase 6): B3gnt6<tm1Lx>/B3gnt6<tm1Lx> PMID:17517967
- Khdrbs2 (KH domain containing, RNA binding, signal transduction associated 2): Khdrbs2<Tg(LRRK2*R1441G)135Cjli>/Khdrbs2<+> PMID:23936174
- Gfus (GDP-L-fucose synthase): Gfus<tm1Jbl>/Gfus<tm1Jbl> PMID:12186857
- Gsdmd (gasdermin D): Gsdmd<em1Flv>/Gsdmd<em1Flv> PMID:28636595
- Nfil3 (nuclear factor, interleukin 3, regulated): Nfil3<tm1.1Kubo>/Nfil3<tm1.1Kubo> PMID:21460847
- Krt8 (keratin 8): Krt8<tm1Rgo>/Krt8<tm1Rgo> PMID:15007064
- Muc2 (mucin 2): Muc2<wnn>/Muc2<wnn>; Muc2<keny>/Muc2<keny>
- Gpa33 (glycoprotein A33 transmembrane): Gpa33<tm1Jkhh>/Gpa33<tm1Jkhh> PMID:19856415
- Reln (reelin): Reln<rl>/Reln<rl> PMID:4644329
- Slc9a3 (solute carrier family 9 (sodium/hydrogen exchanger), member 3): Slc9a3<tm1Ges>/Slc9a3<tm1Ges> PMID:9662405
- Tvp23b (trans-golgi network vesicle protein 23B): Tvp23b<em3Eetr>/Tvp23b<em3Eetr> PMID:37339972
- Pcsk1 (proprotein convertase subtilisin/kexin type 1): Pcsk1<mpc242H>/Pcsk1<mpc242H> PMID:27534441
- Ace2 (angiotensin converting enzyme 2): Ace2<em#Yngh>/Y PMID:25448263
- Gimap5 (GTPase, IMAP family member 5): Gimap5<m1Btlr>/Gimap5<m1Btlr> PMID:20190135
- Il2 (interleukin 2): Il2<tm1Hor>/Il2<tm1Hor> PMID:7595226
- Slc26a3 (solute carrier family 26, member 3): Slc26a3<tm1Sole>/Slc26a3<tm1Sole> PMID:17001077
- Hoxa11os (homeobox A11, opposite strand): Hoxa11os<em1Kaf>/Hoxa11os<em1Kaf> PMID:37494932
- Tcra (T cell receptor alpha chain): Tcra<tm1Mjo>/Tcra<tm1Mjo> PMID:9006326
- Epcam (epithelial cell adhesion molecule): Epcam<tm1Hmd>/Epcam<tm1Hmd> PMID:22819673
- Nlrp9b (NLR family, pyrin domain containing 9B): Nlrp9b<em1Flv>/Nlrp9b<em1Flv> PMID:28636595
- Nfkb1 (nuclear factor of kappa light polypeptide gene enhancer in B cells 1, p105): Nfkb1<tm1Bal>/Nfkb1<tm1Bal> PMID:11160181
- Ccr2 (C-C motif chemokine receptor 2): Ccr2<tm1Mae>/Ccr2<tm1Mae> PMID:10843684
- Nlrp6 (NLR family, pyrin domain containing 6): Nlrp6<tm1Flv>/Nlrp6<tm1Flv> PMID:28636595
- Ptpn2 (protein tyrosine phosphatase, non-receptor type 2): Ptpn2<tm1Mtr>/Ptpn2<tm1Mtr> PMID:9271584; Ptpn2<tm1Mtr>/Ptpn2<tm1Mtr> PMID:22590589
- Prkdc (protein kinase, DNA activated, catalytic polypeptide): Prkdc<hanky>/Prkdc<hanky>
- Jak3 (Janus kinase 3): Jak3<bfy>/Jak3<bfy>; Jak3<wil>/Jak3<wil>
- Ptprc (protein tyrosine phosphatase receptor type C): Ptprc<tm1Tyb>/Ptprc<tm1Tyb> PMID:10508267
- Mlxipl (MLX interacting protein-like): Mlxipl<tm1Kuy>/Mlxipl<tm1Kuy> PMID:29669261
- Gatm (glycine amidinotransferase (L-arginine:glycine amidinotransferase)): Gatm<em1Btlr>/Gatm<m1Btlr> PMID:28137860; Gatm<m1Btlr>/Gatm<m1Btlr> PMID:28137860
- Map3k8 (mitogen-activated protein kinase kinase kinase 8): Map3k8<tm1.2Gkl>/Map3k8<tm1.2Gkl> PMID:23064365
- Muc13 (mucin 13, epithelial transmembrane): Muc13<tm1.1Mamg>/Muc13<tm1.1Mamg> PMID:21636645

Further genes annotated to more specific terms (3):
Ahr Abcb1a Gnai2

Identifier: MP:0005036
Synonyms: diarrhoea
Parent terms: is a abnormal defecation; is a increased feces water content
Child terms with annotated genes: chronic diarrhea (5); mucous diarrhea (1)
